Compounds and their targets, DrugCentral
Organism: Oryctolagus cuniculus

masoprocol: Arachidonate 15-lipoxygenase (ALOX15; pIC50 6.96; enzyme)
methyldopa: Arachidonate 15-lipoxygenase (ALOX15; pIC50 5.672; enzyme)
mifepristone: Arachidonate 15-lipoxygenase (ALOX15; pIC50 6.256; enzyme)
miglitol: Glycogen debranching enzyme (AGL; pIC50 6.41; enzyme)
mitoxantrone: Arachidonate 15-lipoxygenase (ALOX15; pIC50 5.748; enzyme)
monobenzone: Arachidonate 15-lipoxygenase (ALOX15; pIC50 5.311; enzyme)
nelfinavir: Arachidonate 15-lipoxygenase (ALOX15; pIC50 4.86; enzyme)
nifedipine: Arachidonate 15-lipoxygenase (ALOX15; pIC50 4.821; enzyme)
nifedipine: Voltage-dependent L-type calcium channel subunit alpha-1C (CACNA1C; pIC50 9; ion channel)
olanzapine: Arachidonate 15-lipoxygenase (ALOX15; pIC50 5.558; enzyme)
omapatrilat: Angiotensin-converting enzyme (ACE; pIC50 8.3; enzyme)
omeprazole: Potassium-transporting ATPase (ATP4B|ATP4A; pIC50 6.155; enzyme)
pantoprazole: Potassium-transporting ATPase (ATP4B|ATP4A; pIC50 6; enzyme)
paracetamol: Arachidonate 15-lipoxygenase (ALOX15; pIC50 4.547; enzyme)
progesterone: Progesterone receptor (PGR; pKi 7.98; transcription factor)
propofol: Arachidonate 15-lipoxygenase (ALOX15; pIC50 5.119; enzyme)
quercetin: Arachidonate 15-lipoxygenase (ALOX15; pIC50 6.37; enzyme)
quinapril: Angiotensin-converting enzyme (ACE; pIC50 5.397; enzyme)
racecadotril: Angiotensin-converting enzyme (ACE; pIC50 6.38; enzyme)
racecadotril: Neprilysin (MME; pIC50 8.4; enzyme)
ramipril: Angiotensin-converting enzyme (ACE; pIC50 6.6; enzyme)
rifampicin: Arachidonate 15-lipoxygenase (ALOX15; pIC50 5.53; enzyme)
rivaroxaban: Coagulation factor X (F10; pIC50 6.29; enzyme)
tannic acid: Arachidonate 15-lipoxygenase (ALOX15; pIC50 6.57; enzyme)
temocapril: Angiotensin-converting enzyme (ACE; inhibitor; pIC50 8.444; enzyme)
tenidap: Prostaglandin G/H synthase 1 (PTGS1; pIC50 5.59; enzyme)
tenidap: Prostaglandin G/H synthase 2 (PTGS2; pIC50 5.08; enzyme)
terconazole: Arachidonate 15-lipoxygenase (ALOX15; pIC50 5.612; enzyme)
thioguanine: Arachidonate 15-lipoxygenase (ALOX15; pIC50 4.792; enzyme)
tiopronin: Angiotensin-converting enzyme (ACE; pIC50 5.72; enzyme)
tolazamide: Arachidonate 15-lipoxygenase (ALOX15; pIC50 5.292; enzyme)
verapamil: Voltage-dependent L-type calcium channel subunit alpha-1C (CACNA1C; pIC50 6; ion channel)
vinblastine: Arachidonate 15-lipoxygenase (ALOX15; pIC50 5.298; enzyme)
voglibose: Glycogen debranching enzyme (AGL; pIC50 4.15; enzyme)
zofenopril: Angiotensin-converting enzyme (ACE; pKi 9.4; enzyme)
